Mink parvovirus infection
Homo sapiens, DisGeNET, all sources

UMLS: C0276279
Class: Disease or Syndrome

Score below 0.1, mostly text-mined (10):
- CRK (CRK proto-oncogene, adaptor protein)
- MAPK14 (mitogen-activated protein kinase 14)
- MAPK1 (mitogen-activated protein kinase 1)
- PTPN11 (protein tyrosine phosphatase non-receptor type 11)
- AIMP2 (aminoacyl tRNA synthetase complex interacting multifunctional protein 2)
- GRAP2 (GRB2 related adaptor protein 2)
- AHSA1 (activator of HSP90 ATPase activity 1)
- IVNS1ABP (influenza virus NS1A binding protein)
- RNF19A (ring finger protein 19A, RBR E3 ubiquitin protein ligase)
- POLDIP2 (DNA polymerase delta interacting protein 2)
